# TG(20:3n6/15:0/22:4(7Z,10Z,13Z,16Z))

Organism: Homo sapiens
Source: Harmonizome dataset HMDB Metabolites of Enzymes
Set type: metabolite
Association: protein-metabolite associations by manual literature curation
Measurement: association by literature curation

Genes (34):
APOA5, DGAT2, MOGAT2, CETP, CPT1B, LIPC, APOA1, MGLL, CES1, MTTP, PNPLA4, CD36, PNPLA3, LIPA, PLB1, P4HB, APOA4, SLC27A1, APOC3, LIPE, MOGAT1, PNLIPRP1, LPL, PNLIPRP2, MOGAT3,
CEL, APOB, LIPG, LIPF, DGAT1, PNLIP, CPT1A, CPT2, APOE

Link: http://www.hmdb.ca/metabolites/HMDB53668
